Phenotype: Reduced erythrocyte arginase activity
Species: Homo sapiens
Database: Human Phenotype Ontology gene annotations
Description: Activity or concentration of arginase (EC 3.5.3.1) in red blood cells below the lower limit of normal. Arginase catalyzes the last step of the urea cycle.
Identifier: HP:4000203
Parent terms: is a Abnormal erythrocyte enzyme concentration or activity

Genes with this phenotype in their diseases (1):
- ARG1 (arginase 1): arginase deficiency (OMIM:207800)
